Organism: Arabidopsis thaliana
Source: miEAA, GO Annotations indirect mature

microRNAs (1):
ath-miR163

microRNA set: regulation of seed germination (GO:0010029)
